Organism: Homo sapiens
Source: ChEA3 tissue library, brain
Content: genes co-expressed with the factor in samples of this tissue

Co-expressed genes (300):
ABCB10P1, AC084121.17, C1DP3, AC011515.2, DEFA4, CTD-3187F8.15, RP1-229K20.5, PRR23D2, PRELID2P1, AC008746.10, PRR23D1, CTD-3073N11.5, RP11-120K18.3, HMHB1, IGLV3-27, TRBV9, IGHV1OR15-1, RP11-294C11.4, AC104650.1, IGHV1OR15-3, IGLV2-18, MRPS36P5, RP1-229K20.9, IGLV7-43, TRGV10,
IGHV3-72, IGLV2-5, RP11-803A13.1, AC008984.6, ABHD17AP8, IGKV3-7, RP1-229K20.8, IGHV3OR16-9, PDCL2P2, TRAV40, SIGLEC26P, IGHV1OR15-4, RP11-361C13.1, IGHV3-20, RPL23AP56, RP11-294C11.5, AC136616.2, IGHJ2, TRAV12-1, HMGN1P32, IGHV3-22, IGKV6D-21, RP11-726G23.10, CH17-212P11.8, IGHJ1,
IGHV1OR15-2, TRAV38-1, IGLVI-42, MARK2P5, IGLJ3, IGHV3-71, IGHV3-53, RP11-174E22.2, RBMY1A3P, TRBV23-1, TRIM60P5Y, SULT1D1P, IGHV1-69, NAMPTP3, LCE1D, CRIP1P2, USP9YP19, RP11-144A16.3, TRDV1, IGLV1-36, CTB-83J4.3, RP11-48O20.5, MRPS16P3, IGHV4-55, AC009892.9,
RP11-439I14.3, IGLV3-22, RP11-272G22.1, TREML5P, DEFB103A, AC114814.2, RP11-344N17.6, IGLVVII-41-1, XXBAC-BPG170G13.31, IGKV1D-27, CTD-2007N20.1, IGLV3-16, LLNLF-136C3.1, RP11-576N17.6, TRBV28, GAPDHP53, SMUG1P1, CSF2RBP1, RP11-726G23.2, TBC1D3P7, CHCHD2P3, RP11-366N18.2, HLA-DQB3, CLPTM1LP1, TOMM22P3,
AC009947.2, RP11-463J7.1, TRBV2, IGHV7-56, KRTAP4-3, ELK1P1, AC133104.2, RP11-379J13.1, KIR2DS5, RP3-406C18.1, TRAJ53, APOOP3, AC005626.3, AC006022.4, SYF2P1, CTC-281M20.3, AC007322.3, CTD-2005D20.1, TRAJ11, OR4K4P, IGHV3-6, RPS26P24, RP11-1137G4.5, IGHV3-62, RP11-769N21.2,
DASS-397D15.4, PIEZO1P1, GU182351.6, LL22NC03-30E12.11, OFD1P16Y, RP11-321E2.11, RP11-344A7.1, RP11-375D13.1, RP11-182J1.11, RP11-815I9.3, RP11-80F22.16, KIR2DS3, CTC-457E21.7, IGLC5, RP11-433B3.1, CXorf51B, IGHEP1, KRTAP5-14P, AC010141.1, OR5M14P, TRBV7-1, TRBJ1-5, GRPEL2P3, PRELID3BP2, RP11-472F21.1,
RP11-656A10.1, RP11-450H5.4, FABP5P13, UGT1A5, AC010086.1, USP9YP8, OR5BN1P, RP11-716D19.1, RARRES2P10, IGHV3OR16-15, IGHV1-17, CDRT15P5, RP11-696N14.3, RP11-434D2.8, RP11-275O4.4, RP11-421N10.1, CDRT15P10, RP11-51I5.1, RP11-552J9.14, HMGN1P6, IGHJ3, RP11-357E16.1, IGLVV-66, RP11-736G13.2, RP13-60P5.2,
RP11-566H16.1, CDY12P, CDY13P, IGHVIII-5-2, RP5-901A4.5, RP11-232A1.2, RP11-89C3.2, IGHV3OR16-8, RP11-616M22.10, TRBV6-3, CTC-233O10.1, SLC25A1P4, AP000648.6, AC009491.1, AF196972.10, TRGVA, IGLV3-24, RP11-485B17.5, AC233755.2, RP11-144A16.4, AL591704.9, TRAJ61, TRAV20, RP11-474O21.2, FGFR3P1,
PHKG1P4, RP11-467L19.6, CYP4F36P, RP11-408E5.8, IGHV4OR15-8, KB-1410C5.4, RP4-655L22.5, RP3-393B19.1, RP11-521D12.4, OR7E159P, USP9YP36, IGHV3OR16-16, RP11-14J7.1, RP11-812E19.12, RP11-455J15.1, IGHVIII-25-1, RP5-964H19.4, CH17-212P11.6, RP11-14J16.1, KRTAP4-2, RP11-136B18.1, BRK1P2, MTCYBP9, RP1-85D24.4, RP11-388E23.3,
RP11-266I3.7, RP11-340I6.11, RP1-209B9.2, DLGAP5P1, UBE2V1P4, HSFY4P, TRAV6, GU182357.6, TSPY22P, RP11-393B14.2, RP11-109F19.1, RP11-541G7.4, LL22NC03-48A11.14, RP1-90J4.2, LL22NC03-88E1.18, RP11-56P9.8, CH17-60O17.1, AC151960.1, COX6B1P7, MTND3P3, AC006989.2, ZNF736P2Y, ELOCP11, ELOCP16, RP11-341A22.1,
MTND4LP16, TRAPPC2P8, TSPY25P, TRAPPC2P5, AC087651.1, RPL37P21, KRTAP9-11P, RP11-646E18.3, CTC-339O9.2, IGHV3-25, RBM22P7, CCND3P2, RP11-113C12.8, IGLJ4, RP11-129I12.3, IGLV3-29, RP11-536C10.2, IGKV1D-42, TRAPPC2P7, IGLV3-13, MTCO2P24, AC053503.2, RP11-5P18.11, RP11-557C9.3, RP1-43O17.1,
RPL23AP54, RP11-864G5.7, TRAV23DV6, OR7G15P, RP11-432I13.5, AC114755.2, RP11-443C10.3, CTD-2526L21.2, ABCD1P4, LL22NC03-23C6.15, AC007967.2, RP11-618I10.4, RP11-726G23.6, SPRR2B, RP11-373F14.2, RP11-31A23.1, IGHD3OR15-3A, IGHD3OR15-3B, NTF6A, MGAT2P1, MTND3P24, IGHV3-63, RP4-555N2.4, RP11-677O4.5, RP5-1193P9.2

Transcription factor: CEBPE (CCAAT enhancer binding protein epsilon)
